Set: PMC3035969__F5
Species: Homo sapiens
Database: Harmonizome dataset PFOCR Pathway Figure Associations 2024
Description: Tissue-Specific Atlas of Mouse Protein Phosphorylation and Expression (Pathway Figure Optical Character Recognition, )
Study: PMC3035969
Link: https://pfocr.wikipathways.org/figures/PMC3035969__F5.html
Set type: pathway
Association: protein-pathway associations extracted from figures in published literature
Measurement: association by literature curation

Genes (20):
- CD4 (CD4 molecule)
- DAXX (death domain associated protein)
- ECSIT (ECSIT signaling integrator)
- FAS (Fas cell surface death receptor)
- GNG12 (G protein subunit gamma 12)
- GRB2 (growth factor receptor bound protein 2)
- JUN (Jun proto-oncogene, AP-1 transcription factor subunit)
- MAX (MYC associated transcriptional regulator X)
- MOS (MOS proto-oncogene, serine/threonine kinase)
- MRAS (muscle RAS oncogene homolog)
- MYC (MYC proto-oncogene, bHLH transcription factor)
- NF1 (neurofibromin 1)
- NLK (nemo like kinase)
- NTF3 (neurotrophin 3)
- RAC3 (Rac family small GTPase 3)
- RELB (RELB proto-oncogene, NF-kB subunit)
- SRF (serum response factor)
- TGFBR1 (transforming growth factor beta receptor 1)
- TRAF2 (TNF receptor associated factor 2)
- UNG (uracil DNA glycosylase)
